cytoskeleton (GO:0005856)
Saccharomyces cerevisiae, YeastEnrichr library GO Cellular Component 2018

Set type: genes annotated to a Gene Ontology cellular component

Genes (18):
- HSP42 (heat shock protein HSP42)
- SHS1 (septin SHS1)
- SPR3 (septin SPR3)
- SHE1 (She1p)
- PKC1 (protein kinase C)
- RGD2 (GTPase-activating protein RGD2)
- CDC3 (septin CDC3)
- CDC12 (septin CDC12)
- GCS1 (GTPase-activating protein GCS1)
- SYP1 (Syp1p)
- CDC42 (Rho family GTPase CDC42)
- CDC11 (septin CDC11)
- SPR28 (septin SPR28)
- APP1 (phosphatidate phosphatase APP1)
- CDC10 (septin CDC10)
- AIM21 (Aim21p)
- RHO5 (Rho family GTPase RHO5)
- HOF1 (formin-binding protein HOF1)
